Gene list: GOBP_AUTOPHAGY_OF_PEROXISOME
Species: Mus musculus
Database: MSigDB 2026.2.Mm, GO biological process
Description: autophagy of peroxisome
Exact source: GO:0030242

Members (17):
Sqstm1 Atg2a Wdr45 Acbd5 Pik3r4 Pex10 Pex5 Wipi2 Wipi1 Atg2b Wdr45b Pjvk Pex2 Rb1cc1 Pik3c3 Pex12 Atm
